Organism: Homo sapiens
Source: Harmonizome dataset HMDB Metabolites of Enzymes
Set type: metabolite
Association: protein-metabolite associations by manual literature curation
Measurement: association by literature curation

Genes (34):
APOB, PNPLA3, PLB1, APOA4, MTTP, DGAT2, CES1, SLC27A1, CPT1A, CPT1B, CPT2, CETP, CEL, MOGAT1, LIPF, LPL, PNLIPRP1, MOGAT2, PNLIP, CD36, P4HB, LIPA, DGAT1, PNPLA4, MOGAT3,
APOA5, APOC3, MGLL, LIPC, LIPG, APOA1, PNLIPRP2, LIPE, APOE

Gene list: TG(14:1(9Z)/20:3(5Z,8Z,11Z)/20:4(5Z,8Z,11Z,14Z))
Link: http://www.hmdb.ca/metabolites/HMDB48012
